PANX2 (Homo sapiens): relations recorded in curated interaction databases

PANX2 interacts with ATXN1 (IntAct/BioGRID) [PMID 32296183]; BANP (IntAct/BioGRID) [PMID 32296183]; CRYAA (IntAct) [PMID 32814053]; FGFR3 (IntAct) [PMID 32814053]; GRB2 (IntAct) [PMID 17474147]; GRIN2C (IntAct) [PMID 32814053]; GSN (IntAct) [PMID 32814053]; HMGA1 (IntAct/BioGRID) [PMID 30021884]; HNF4A (BIND) [PMID 14988562]; NRF1 (IntAct/BioGRID) [PMID 32296183]; NUDCD2 (BioGRID) [PMID 32665550]; RIGI (BioGRID) [PMID 32513696]; RPN1 (IntAct/BioGRID) [PMID 30021884]; UBE2O (BioGRID) [PMID 34921745]; UBQLN1 (IntAct) [PMID 32814053].